Organism: Mus musculus
Source: miEAA, miRWalk GO mature

microRNAs (3):
- mmu-miR-324-3p
- mmu-miR-7b-5p
- mmu-miR-9-5p

microRNA set: GO0051346 negative regulation of hydrolase activity
